Organism: Homo sapiens
Source: ChEA3 tissue library, skin
Content: genes co-expressed with the factor in samples of this tissue

Co-expressed genes (300):
OLIG3, KCND2, TMBIM7P, TAC3, C1QL2, CNTN2, VDAC2P4, RP6-60B16.1, GRXCR1, LINC03052, PSMA8, VN1R76P, TRAV40, ODF1, CTC-523E23.10, RP11-566K19.9, RP5-1033H2.1, MARK2P10, RP1-57E3.1, RP11-718L23.1, SLC25A15P3, GSG1L2, GABRD, PRAMEF18, CTD-2525I3.8,
CTD-2151A2.2, OR13C3, GTF3AP1, H2AB2, FRG2EP, KCNH2, GKN3P, RP3-400B16.2, RP11-365D9.1, RP11-424M22.1, RP11-326L9.2, RP11-486E2.1, IL2, KCNH7, GRIK5, CELA2B, ATP2B3, CCER2, RP11-121C6.4, RP11-788M5.3, AC114783.1, MS4A12, GPR88, KRABD5P1, MTCO1P31,
RP11-335L23.2, NXF5, RP11-528A10.1, CPLX2, SNCB, KCTD9P6, SYT13, RP11-248E9.7, CH507-42P11.1, AC009487.6, FAM220CP, SRRM5, RPL12P9, STK25P1, LCN10, RP11-780M14.1, SYT9, RP4-669B10.6, OTOF, CTB-88F18.4, RP3-450M14.1, RP5-875O13.7, RPF2P1, HIGD1AP5, SETP22,
HMX2, SCG3, CLDN3, CPLX3, ANP32CP, GFY, DACH1, ANKRD24, SALL4P7, MED15P6, HEPACAM2, RBFOX1, UNC13A, SEZ6L, COX7A2P1, CATSPER4, RP11-420O16.2, RP11-550A18.1, AC097533.1, GDF3, LRTM2, MTND1P28, TPSG1, CTC-338M12.13, EPHA8,
SPTBN4, RLIMP2, OLFM1, LINGO2, ELAVL2, SLC25A1P1, IQSEC3, DPP10, USH2A, CICP26, IGBP1P1, RP11-183E9.2, PKIB, KIRREL2, KIF1A, CACNA2D2, SLC8A2, CACNA1B, ATOH1, ENHO, IMPDH1P11, TRIM74, GCGR, IGSF21, SULT4A1,
XKR7, CTD-2049O17.1, VRTN, ZIC3, SYT1, GPR156, ZSCAN10, ABBA01000934.1, CNR1, DPPA4, CTD-2033D24.2, KRT18P33, CHST8, CLDN6, AC078899.3, NRXN1, KLHL14, C2orf78, ASNSP6, CRYGEP, GABRB3, KIF5C, LHFPL4, KLHL23, FZD3,
DNMT3B, CENPVL1, RP11-141O19.1, CTD-2012B7.1, ERVFRD-3, RP11-3M1.3, LIN28B, SALL4, CRIPTO, RCOR2, SLC25A38P1, SEPHS1, SMPDL3B, PDIA2, PRDM14, CNMD, REPS1, NNAT, NEXMIF, PDZD4, MYO3A, RP4-785G19.2, RP11-312J18.5, ABCB10P1, ALPL,
CD300C, ADD2, HRH3, RAB39A, GAL3ST3, TMEM25, CAMKV, LIN28A, PODXL, SYT6, HES3, SLC7A3, B3GNT7, AC004381.8, RP11-671E7.1, OTX2, HS6ST1P1, TMEM74, PSIP1, UNC5D, CBX2, USP44, TMEM121B, TMEFF1, NMRK2,
CALN1, SCN4A, LINGO1, WFIKKN1, HTR1A, PRR18, MGAT3, TERF1, ILF2P2, EDA, ABHD17AP3, CECR2, N4BP3, ARID3B, ADCY5, LRRN1, TRIM71, CNTNAP2, LAPTM4B, EPCAM, FZD5, RIMS4, DPEP3, SYT3, AC010900.2,
C13orf42, MSH6, CXXC4, FGFR4, GRID2, INSRR, L1TD1, PHF21B, ITLN2, IGLON5, YBX2, PDYN, NOS1AP, PPP3R2, COL26A1, TAFA4, LY6L, PROKR1, GALNT17, LPCAT1, CHST4, ISX, BEND4, GRIN1, RP11-540B6.3,
KCNA6, JPH3, UNCX, SINHCAF, ZFP42, SYN2, EZH2P1, CCDC92B, RP1-302G2.5, RALGPS1, SNRPN, KLKB1, JARID2, HIP1, ST8SIA3, CDH23, ESRRG, JPH4, MKI67P1, RBPMS2, MSH2, CDKAL1, ZDHHC22, CHST13, MYO15A,
ZDHHC19, PROM1, ADGRL1, SLC16A1, KIF26A, VASH2, PLEKHG4B, PHC1, CACNG5, C19orf84, ZIC2, FGF4, GLDC, SYT4, UNC93B6, SINHCAFP1, TUNAR, ECEL1P1, TBX22, KLHDC7A, NLGN4X, ACVR2B, GPC4, CHKA, ANOS1

Transcription factor: SALL3 (spalt like transcription factor 3)
